Organism: Xenopus laevis
Source: Alliance of Genome Resources disease annotations
Evidence codes: IEA electronic annotation

Associated genes (6):
- b4galt1.L (UDP-Gal:betaGlcNAc beta 1,4- galactosyltransferase, polypeptide 1, gene 1 L homeolog): implicated via orthology, IEA based on B4GALT1 (Hsa)
- b4galt1.2.L (UDP-Gal:betaGlcNAc beta 1,4- galactosyltransferase, polypeptide 1, gene 2 L homeolog): implicated via orthology, IEA based on B4GALT1 (Hsa)
- pmm1.L (phosphomannomutase 1 L homeolog): implicated via orthology, IEA based on PMM2 (Hsa)
- pmm1.S (phosphomannomutase 1 S homeolog): implicated via orthology, IEA based on PMM2 (Hsa)
- b4galt1.2.S (UDP-Gal:betaGlcNAc beta 1,4- galactosyltransferase, polypeptide 1, gene 2 S homeolog): implicated via orthology, IEA based on B4GALT1 (Hsa)
- b4galt1.S (UDP-Gal:betaGlcNAc beta 1,4- galactosyltransferase, polypeptide 1, gene 1 S homeolog): implicated via orthology, IEA based on B4GALT1 (Hsa)

Further genes annotated to more specific terms (86):
- slc37a4.L (solute carrier family 37 member 4 L homeolog)
- man2b2.L (mannosidase, alpha, class 2B, member 2 L homeolog)
- edem3.L (ER degradation enhancer, mannosidase alpha-like 3 L homeolog)
- get4.L (golgi to ER traffic protein 4 L homeolog)
- mpi.S (mannose phosphate isomerase S homeolog)
- dpm1.S (dolichyl-phosphate mannosyltransferase polypeptide 1, catalytic subunit S homeolog)
- uggt1.L (UDP-glucose glycoprotein glucosyltransferase 1 L homeolog)
- cog6.L (component of oligomeric golgi complex 6 L homeolog)
- mgat2.S (mannosyl (alpha-1,6-)-glycoprotein beta-1,2-N-acetylglucosaminyltransferase S homeolog)
- alg9.L (ALG9, alpha-1,2-mannosyltransferase L homeolog)
- ssr4.L (signal sequence receptor, delta L homeolog)
- slc39a8.S (solute carrier family 39 (zinc transporter), member 8 S homeolog)
- nus1.L (NUS1, dehydrodolichyl diphosphate synthase subunit L homeolog)
- cog7.S (component of oligomeric golgi complex 7 S homeolog)
- atp6ap1.2.L (ATPase, H+ transporting, lysosomal accessory protein 1, gene 2 L homeolog)
- ssr4.S (signal sequence receptor, delta S homeolog)
- stx5.S (syntaxin 5 S homeolog)
- stt3a.S (STT3A, subunit of the oligosaccharyltransferase complex (catalytic) S homeolog)
- mpi.L (mannose phosphate isomerase L homeolog)
- slc35c1.L (solute carrier family 35 member C1L homeolog)
- slc37a4.S (solute carrier family 37 member 4 S homeolog)
- igf1.L (insulin like growth factor 1 L homeolog)
- tmem165.S (transmembrane protein 165 S homeolog)
- alg3.S (ALG3, alpha-1,3- mannosyltransferase S homeolog)
- ddost.L (dolichyl-diphosphooligosaccharide--protein glycosyltransferase subunit (non-catalytic) L homeolog)
- cog8.L (component of oligomeric golgi complex 8 L homeolog)
- dpagt1.L (dolichyl-phosphate (UDP-N-acetylglucosamine) N-acetylglucosaminephosphotransferase 1 (GlcNAc-1-P transferase) L homeolog)
- dolk.L (dolichol kinase L homeolog)
- cog3.S (component of oligomeric golgi complex 3 S homeolog)
- cog6.S (component of oligomeric golgi complex 6 S homeolog)
- alg12.L (ALG12, alpha-1,6-mannosyltransferase L homeolog)
- mgat2.L (mannosyl (alpha-1,6-)-glycoprotein beta-1,2-N-acetylglucosaminyltransferase L homeolog)
- galnt2.S (polypeptide N-acetylgalactosaminyltransferase 2 S homeolog)
- cog4.L (component of oligomeric golgi complex 4 L homeolog)
- ddost.S (dolichyl-diphosphooligosaccharide--protein glycosyltransferase subunit (non-catalytic) S homeolog)
- slc35c1.S (solute carrier family 35 member C1 S homeolog)
- slc39a8.L (solute carrier family 39 (zinc transporter), member 8 L homeolog)
- gmppa.S (GDP-mannose pyrophosphorylase A S homeolog)
- igf2.L (insulin like growth factor 2 L homeolog)
- edem3.S (ER degradation enhancer, mannosidase alpha-like 3 S homeolog)
- magt1.S (magnesium transporter 1 S homeolog)
- igf1.S (insulin like growth factor 1 S homeolog)
- pgm1.S (phosphoglucomutase 1 S homeolog)
- srd5a3.L (steroid 5 alpha-reductase 3 L homeolog)
- stt3b.S (STT3B, catalytic subunit of the oligosaccharyltransferase complex S homeolog)
- gmppa.L (GDP-mannose pyrophosphorylase A L homeolog)
- igfals.L (insulin like growth factor binding protein acid labile subunit L homeolog)
- alg8.S (ALG8, alpha-1,3-glucosyltransferase S homeolog)
- alg2.L (ALG2, alpha-1,3/1,6-mannosyltransferase L homeolog)
- cog1.S (component of oligomeric golgi complex 1 S homeolog)
- atp6ap2.S (ATPase, H+ transporting, lysosomal accessory protein 2 S homeolog)
- stt3a.L (STT3A, subunit of the oligosaccharyltransferase complex (catalytic) L homeolog)
- cog5.L (component of oligomeric golgi complex 5 L homeolog)
- alg6.L (ALG6, alpha-1,3-glucosyltransferase L homeolog)
- cog7.L (component of oligomeric golgi complex 7 L homeolog)
- magt1.L (magnesium transporter 1 L homeolog)
- tmem165.L (transmembrane protein 165 L homeolog)
- cad.L (carbamoyl-phosphate synthetase 2, aspartate transcarbamylase, and dihydroorotase L homeolog)
- pgm1.L (phosphoglucomutase 1 L homeolog)
- dhrsx.L (dehydrogenase/reductase (SDR family) X-linked L homeolog)
- alg1.L (ALG1, chitobiosyldiphosphodolichol beta-mannosyltransferase L homeolog)
- mogs.L (mannosyl-oligosaccharide glucosidase L homeolog)
- atp6ap1.2.S (ATPase, H+ transporting, lysosomal accessory protein 1, gene 2 S homeolog)
- alg6.S (ALG6, alpha-1,3-glucosyltransferase S homeolog)
- igf2.S (insulin like growth factor 2 S homeolog)
- dpm1.L (dolichyl-phosphate mannosyltransferase polypeptide 1, catalytic subunit L homeolog)
- dpm2.S (dolichyl-phosphate mannosyltransferase polypeptide 2, regulatory subunit S homeolog)
- alg11.S (ALG11, alpha-1,2-mannosyltransferase S homeolog)
- camlg.L (calcium modulating ligand L homeolog)
- slc35a1.L (solute carrier family 35 (CMP-sialic acid transporter), member A1 L homeolog)
- srd5a3.S (steroid 5 alpha-reductase 3 S homeolog)
- slc35a1.S (solute carrier family 35 (CMP-sialic acid transporter), member A1 S homeolog)
- atp6ap2.L (ATPase, H+ transporting, lysosomal accessory protein 2 L homeolog)
- stt3b.L (STT3B, catalytic subunit of the oligosaccharyltransferase complex L homeolog)
- cog2.S (component of oligomeric golgi complex 2 S homeolog)
- get4.S (golgi to ER traffic protein 4 S homeolog)
- stx5.L (syntaxin 5 L homeolog)
- rft1.L (RFT1 homolog L homeolog)
- dpm2.L (dolichyl-phosphate mannosyltransferase polypeptide 2, regulatory subunit L homeolog)
- nus1.S (NUS1, dehydrodolichyl diphosphate synthase subunit S homeolog)
- dolk.S (dolichol kinase S homeolog)
- cog3.L (component of oligomeric golgi complex 3 L homeolog)
- galnt2.L (polypeptide N-acetylgalactosaminyltransferase 2 L homeolog)
- cad.S (carbamoyl-phosphate synthetase 2, aspartate transcarbamylase, and dihydroorotase S homeolog)
- vma12.L (vacuolar ATPase assembly factor VMA12 L homeolog)
- alg11.L (ALG11, alpha-1,2-mannosyltransferase L homeolog)

Disease: congenital disorder of glycosylation
A carbohydrate metabolic disorder that involves deficient or defective glycosylation of a variety of tissue proteins and/or lipids.
Identifier: DOID:5212
Synonyms: carbohydrate-deficient glycoprotein syndrome; carbohydrate-deficient glycoprotein syndromes; congenital disorders of glycosylation
Parent terms: is a physical disorder; is a carbohydrate metabolic disorder
Child terms with annotated genes: congenital disorder of glycosylation type I (45); congenital disorder of glycosylation type II (43); developmental and epileptic encephalopathy 50 (2); alacrima, achalasia, and impaired intellectual development syndrome (2)
